muscle weakness
Mus musculus, Mouse Genome Informatics, Mammalian Phenotype annotations of single-gene genotypes

loss of muscle strength

Identifier: MP:0000747
Parent terms: is a abnormal muscle physiology
Child terms with annotated genes: progressive muscle weakness (34)

Genes whose perturbation gives this phenotype (83):
- Ryr1 (ryanodine receptor 1, skeletal muscle): Ryr1<tm1.1Dhm>/Ryr1<+> PMID:19959667; Ryr1<m1Nisw>/Ryr1<+> PMID:25564733; Ryr1<em1Zor>/Ryr1<em2Zor> PMID:31044239; 1 more
- Scn4a (sodium channel, voltage-gated, type IV, alpha): Scn4a<tm1.1Ljh>/Scn4a<tm1.1Ljh> PMID:18317596; Scn4a<tm1Ljh>/Scn4a<tm1Ljh> PMID:18317596; Scn4a<tm1Ljh>/Scn4a<+> PMID:18317596; 3 more
- Scn8a (sodium channel, voltage-gated, type VIII, alpha): Scn8a<9J>/Scn8a<9J> PMID:26807988
- Dmd (dystrophin, muscular dystrophy): Dmd<mdx>/Dmd<mdx> PMID:20304955; Dmd<em#Tve>/Y PMID:31028078; Dmd<em4Eno>/Dmd<em4Eno> PMID:30854433; 1 more
- Fig4 (FIG4 phosphoinositide 5-phosphatase): Fig4<plt1>/Fig4<plt1> PMID:17572665
- Col6a1 (collagen, type VI, alpha 1): Col6a1<tm1Sngi>/Col6a1<tm1Sngi> PMID:28043812
- Sacs (sacsin): Sacs<tm2Bebr>/Sacs<tm2Bebr> PMID:25260547
- Npl (N-acetylneuraminate pyruvate lyase): Npl<em1Avps>/Npl<em1Avps> PMID:37390204; Npl<em2Avps>/Npl<em2Avps> PMID:37390204
- Dnajb4 (DnaJ heat shock protein family (Hsp40) member B4): Dnajb4<em1Sngi>/Dnajb4<+> PMID:36512060; Dnajb4<em2Sngi>/Dnajb4<em2Sngi> PMID:36512060
- Jsrp1 (junctional sarcoplasmic reticulum protein 1): Jsrp1<tm1Zor>/Jsrp1<tm1Zor> PMID:18077436
- Plpp7 (phospholipid phosphatase 7 (inactive)): Plpp7<em1Eno>/Plpp7<em1Eno> PMID:33514739
- Psap (prosaposin): Psap<tm2Suz>/Psap<tm2Suz> PMID:11371512
- Dok7 (docking protein 7): Dok7<tm2Yyam>/Dok7<tm2Yyam> PMID:25237101
- Agl (amylo-1,6-glucosidase, 4-alpha-glucanotransferase): Agl<tm1a(EUCOMM)Wtsi>/Agl<tm1a(EUCOMM)Wtsi> PMID:24613482
- Myh1 (myosin, heavy polypeptide 1, skeletal muscle, adult): Myh1<tm1Lnwd>/Myh1<tm1Lnwd> PMID:9382868
- Mocs2 (molybdenum cofactor synthesis 2): Mocs2<tm1(KOMP)Vlcg>/Mocs2<tm1(KOMP)Vlcg> PMID:27138983
- Asnsd1 (asparagine synthetase domain containing 1): Asnsd1<Gt(OST460318)Lex>/Asnsd1<Gt(OST460318)Lex> PMID:32638637
- vc (vacillans): vc/vc
- Pmp22 (peripheral myelin protein 22): Pmp22<tm1Lnot>/Pmp22<tm1Lnot> PMID:16436605
- Cntnap1 (contactin associated protein-like 1): Cntnap1<em1Bhat>/Ccr10/Cntnap1<tm1Bhat> PMID:37862170; Cntnap1<em2Bhat>/Ccr10/Cntnap1<tm1Bhat> PMID:37862170
- Cntf (ciliary neurotrophic factor): Cntf<tm1Mpin>/Cntf<tm1Mpin> PMID:8361533
- Arid1b (AT-rich interaction domain 1B): Arid1b<em1Hzhu>/Arid1b<+> PMID:28695822
- Litchi (long non-coding RNA in Chat intron): Litchi<em1Jnch>/Litchi<em1Jnch> PMID:38433925
- Sms (spermine synthase): Sms<tm1a(EUCOMM)Wtsi>/Y PMID:23870131
- nmf391: nmf391/nmf391
- Mcm2 (minichromosome maintenance complex component 2): Mcm2<tm1(cre/ERT2)Scpr>/Mcm2<tm1(cre/ERT2)Scpr> PMID:17717065
- Serac1 (serine active site containing 1): Serac1<em1Bcgen>/Serac1<em1Bcgen> PMID:35235340
- Sco2 (SCO2 cytochrome c oxidase assembly protein): Sco2<tm2.1Easc>/Sco2<tm2.1Easc> PMID:19837698; Sco2<tm1.1Easc>/Sco2<tm2.1Easc> PMID:19837698
- Pax7 (paired box 7): Pax7<tm1Pgr>/Pax7<tm1Pgr> PMID:11030621
- Mettl21c (methyltransferase 21C, AARS1 lysine): Mettl21c<tm1.1Krug>/Mettl21c<tm1.1Krug> PMID:29719249
- mt-Tk (tRNA lysine, mitochondrial): mt-Tk<m1> PMID:24510903
- Klhl40 (kelch-like 40): Klhl40<tm1(KOMP)Vlcg>/Klhl40<tm1(KOMP)Vlcg> PMID:24960163
- Lama2 (laminin, alpha 2): Lama2<dy>/Lama2<dy> PMID:12126936; Lama2<dy>/Lama2<dy> PMID:12044978; Lama2<tm1Eeng>/Lama2<tm1Eeng> PMID:20876525
- Pdxp (pyridoxal (pyridoxine, vitamin B6) phosphatase): Pdxp<tm1.2Ango>/Pdxp<tm1.2Ango> PMID:30327125
- Ppard (peroxisome proliferator activator receptor delta): Ppard<tm1Dsvg>/Ppard<tm1Dsvg> PMID:25279796
- Cacna1a (calcium channel, voltage-dependent, P/Q type, alpha 1A subunit): Cacna1a<tg-rol>/Cacna1a<tg-rol> PMID:18653245
- Lmna (lamin A): Lmna<tm1Stw>/Lmna<tm1Stw> PMID:15608054; Lmna<Gt(S7-1F1)Sor>/Lmna<Gt(S7-1F1)Sor> PMID:21818413
- Rapsn (receptor-associated protein of the synapse): Rapsn<tm1Jrs>/Rapsn<tm1Jrs> PMID:7675108
- Vcp (valosin containing protein): Vcp<tm1Itl>/Vcp<tm1Itl> PMID:23029473
- Slc6a8 (solute carrier family 6 (neurotransmitter transporter, creatine), member 8): Slc6a8<tm1e(KOMP)Wtsi>/Y PMID:30013483
- Acta1 (actin alpha 1, skeletal muscle): Acta1<tm1Jll>/Acta1<tm1Jll> PMID:12138199
- Dnm2 (dynamin 2): Dnm2<tm1.1Ics>/Dnm2<+> PMID:20858595
- Htra2 (HtrA serine peptidase 2): Htra2<tm1.2Hohj>/Htra2<tm1.2Hohj> PMID:25531304
- Dst (dystonin): Dst<Tg4>/Dst<Tg4> PMID:10357897
- Musk (muscle, skeletal, receptor tyrosine kinase): Musk<tm1.1Vwi>/Musk<tm2Vwi> PMID:18718936
- Ldb3 (LIM domain binding 3): Ldb3<tm1Chen>/Ldb3<tm1Chen> PMID:11696561
- Nfatc3 (nuclear factor of activated T cells, cytoplasmic, calcineurin dependent 3): Nfatc3<tm1Glm>/Nfatc3<tm1Glm> PMID:11254352
- Selenos (selenoprotein S): Selenos<tm1.1Sfa>/Selenos<tm1.1Sfa> PMID:29668323; Selenos<tm1.1Sfa>/Selenos<+> PMID:29668323
- Hexb (hexosaminidase B): Hexb<tm1Grv>/Hexb<tm1Grv> PMID:8789434
- Stim1 (stromal interaction molecule 1): Stim1<tm3Ics>/Stim1<+> PMID:30576443
- Ache (acetylcholinesterase): Ache<tm1.1Pata>/Ache<tm1.1Pata> PMID:18322091; Ache<tm2Pata>/Ache<tm2Pata> PMID:18322091; Ache<tm4Pata>/Ache<tm4Pata> PMID:16289062; 1 more
- Ar (androgen receptor): Ar<tm4(AR)Dmr>/Y PMID:16981011; Ar<tm4(AR)Dmr>/Ar<+> PMID:16981011
- Fbn2 (fibrillin 2): Fbn2<fp>/Fbn2<fp> PMID:20161761; Fbn2<mz>/Fbn2<mz> PMID:20161761; Fbn2<fp>/Fbn2<mz> PMID:20161761
- Epm2a (epilepsy, progressive myoclonic epilepsy, type 2 gene alpha): Epm2a<tm1Kzy>/Epm2a<tm1Kzy> PMID:12019206
- nmf67: nmf67/nmf67
- Mymx (myomixer, myoblast fusion factor): Mymx<em1Shcs>/Mymx<em1Shcs> PMID:28569755
- Neb (nebulin): Neb<tm1.1Hgra>/Neb<tm1.1Hgra> PMID:23715096
- Vps54 (VPS54 GARP complex subunit): Vps54<wr>/Vps54<wr> PMID:5709840
- nmf356: nmf356/nmf356
- Pex5 (peroxisomal biogenesis factor 5): Pex5<tm1Baes>/Pex5<tm1Baes> PMID:9288097
- Actmap (actin maturation protease): Actmap<em1Nki>/Actmap<em1Nki> PMID:36173861
- Usp14 (ubiquitin specific peptidase 14): Usp14<nmf375>/Usp14<nmf375> PMID:24358326
- Gars1 (glycyl-tRNA synthetase 1): Gars1<C201R>/Gars1<+> PMID:19470612
- Fkrp (fukutin related protein): Fkrp<tm1Itl>/Fkrp<tm1Itl> PMID:20675713
- Afg3l2 (AFG3-like AAA ATPase 2): Afg3l2<par>/Afg3l2<par> PMID:8642395
- Prkab2 (protein kinase, AMP-activated, beta 2 non-catalytic subunit): Prkab2<tm1.1Grst>/Prkab2<tm1.1Grst> PMID:20855892
- Slc34a1 (solute carrier family 34 (sodium phosphate), member 1): Slc34a1<tm1Hten>/Slc34a1<tm1Hten> PMID:9560283
- Mybpc2 (myosin binding protein C, fast-type): Mybpc2<tm1Ssad>/Mybpc2<tm1Ssad> PMID:33888578
- nur33: nur33/nur33
- Cfl2 (cofilin 2, muscle): Cfl2<tm1.1Itl>/Cfl2<tm1.1Itl> PMID:22343409
- Cnp (2',3'-cyclic nucleotide 3' phosphodiesterase): Cnp<tm1(cre)Kan>/Cnp<tm1(cre)Kan> PMID:12590258
- Mterf2 (mitochondrial transcription termination factor 2): Mterf2<Gt(OST453159)Lex>/Mterf2<Gt(OST453159)Lex> PMID:19490905
- Mgrn1 (mahogunin, ring finger 1): Mgrn1<md-nc>/Mgrn1<md-nc> PMID:12560552
- Hottip (Hoxa distal transcript antisense RNA): Hottip<tm1Vlcg>/Hottip<tm1Vlcg> PMID:25909911
- Myh4 (myosin, heavy polypeptide 4, skeletal muscle): Myh4<tm1Lnwd>/Myh4<tm1Lnwd> PMID:9382868
- Gaa (glucosidase, alpha, acid): Gaa<tm1Rabn>/Gaa<tm1Rabn> PMID:9668092
- Abhd12 (abhydrolase domain containing 12): Abhd12<tm1Crv>/Abhd12<tm1Crv> PMID:23297193
- Col13a1 (collagen, type XIII, alpha 1): Col13a1<tm3.1Pih>/Col13a1<tm3.1Pih> PMID:28369367
- nmf418: nmf418/nmf418
- Rsph9 (radial spoke head 9 homolog (Chlamydomonas)): Rsph9<em1Jwji>/Rsph9<em1Jwji> PMID:32709945
- Lmod3 (leiomodin 3 (fetal)): Lmod3<Tn(pb-Act-RFP)1.1Zhu>/Lmod3<Tn(pb-Act-RFP)1.1Zhu> PMID:26035871
- Limch1 (LIM and calponin homology domains 1): Limch1<em1Coop>/Limch1<em1Coop> PMID:36977593
- Aspa (aspartoacylase): Aspa<tm1a(EUCOMM)Wtsi>/Aspa<tm1a(EUCOMM)Wtsi> PMID:21625469

Further genes annotated to more specific terms (22):
Clp1, Des, Dhtkd1, Dmpk, Dnajc11, Dnajc5, Dysf, Galc, Gan, Gas7, Gmppa, Gnptab, Kif1b, Lncpint, Mdga2, Mtm1, Rnu2-8, Sgcg, Sod1, Tbce, Vegfa, Zmpste24
